Life stage: 360 min post first-cleavage Ce
Species: Caenorhabditis elegans
Database: WormBase development annotations
Description: The time period encompassing the 360th minute post first cleavage at 20 Centigrade with respect to Sulston's lineage tree.
Identifier: WBls:0000471
Parent terms: is a occurrent; is a C. elegans life stage occurring during bean embryo; part of bean embryo Ce

Genes expressed at this stage: WBPaper00040986 (56):
- alr-1 (Homeobox ARX homolog alr-1)
- ama-1 (DNA-directed RNA polymerase II subunit RPB1)
- attf-4 (AT hook-containing protein attf-4)
- C25D7.10 (TPT domain-containing protein)
- C50F7.5 (Basic proline-rich protein)
- cdc-5L (Cell division cycle 5-like protein)
- ceh-16 (Homeobox protein engrailed-like ceh-16)
- ceh-21 (Homeobox protein ceh-21)
- ceh-41 (Homeobox domain-containing protein)
- ceh-43 (Homeobox domain-containing protein;Homeobox protein ceh-43)
- ceh-6 (Homeobox protein ceh-6)
- cep-1 (Transcription factor cep-1)
- cnd-1 (Neurogenic differentiation factor 1)
- dhhc-10 (Palmitoyltransferase)
- die-1 (C2H2-type domain-containing protein)
- dsl-1 (Delta-like protein dsl-1)
- egl-27 (Egg-laying defective protein 27;GATA-type domain-containing protein)
- egl-5 (Homeobox protein egl-5)
- elt-1 (GATA-type domain-containing protein;Transcription factor elt-1)
- elt-6 (Transcription factor elt-6)
- eor-1 (C2H2-type domain-containing protein;Zinc finger protein)
- F21D5.9 (C2H2-type domain-containing protein)
- fkh-4 (Forkhead box protein fkh-4)
- gadr-1 (pseudo)
- ges-1 (Gut esterase 1)
- glp-1 (glp-1/Notch intracellular domain)
- lin-26 (Transcription factor lin-26)
- lin-39 (Homeobox protein lin-39)
- lsy-27 (Zinc finger protein lsy-27)
- mab-5 (Homeobox protein mab-5)
- madf-10 (MADF domain-containing protein)
- mnm-2 (Zinc finger protein mnm-2)
- moe-3 (CCCH-type zinc finger protein moe-3)
- myrf-2 (Myelin regulatory factor homolog 2, N-terminal)
- nfyb-1 (Nuclear transcription factor Y subunit nfyb-1)
- nhr-171 (Nuclear receptor domain-containing protein)
- nhr-23 (Nuclear hormone receptor family member nhr-23)
- nhr-25 (Nuclear hormone receptor family member nhr-25)
- nhr-49 (NR LBD domain-containing protein;Nuclear hormone receptor family member nhr-49)
- nhr-68 (NR LBD domain-containing protein;Nuclear hormone receptor family member nhr-68)
- nhr-69 (Nuclear hormone receptor family member nhr-69)
- pal-1 (Homeobox protein pal-1)
- pgp-3 (Multidrug resistance protein pgp-3)
- pha-4 (Defective pharyngeal development protein 4)
- R144.3 (C2H2-type domain-containing protein)
- rad-54.L2 (Helicase ARIP4;Helicase ATP-binding domain-containing protein)
- rbm-26 (C3H1-type domain-containing protein;RRM domain-containing protein)
- saeg-2 (Suppressor of activated egl-4 protein 2)
- sdz-28 (BTB domain-containing protein)
- sup-37 (C2H2-type domain-containing protein)
- swsn-7 (ARID domain-containing protein;SWI/SNF chromatin remodeling complex subunit swsn-7)
- tbx-8 (T-box transcription factor tbx-8)
- tps-2 (Alpha,alpha-trehalose-phosphate synthase;Trehalose-6-phosphate phosphatase C-terminal domain-containing protein)
- ttx-3 (LIM/homeobox protein ttx-3)
- unc-130 (Forkhead box protein unc-130)
- zip-8 (bZIP transcription factor 8)
